Disease: Bothnia retinal dystrophy
Species: Rattus norvegicus
Database: Alliance of Genome Resources disease annotations
Description: A fundus dystrophy that is characterized by early onset of night blindness and decreased visual acuity that progresses to blindness in early adulthood, has material basis in mutation in RLBP1 gene.
Identifier: DOID:0050683
Synonyms: Vasterbotten dystrophy
Parent terms: is a fundus dystrophy; is a Hereditary Eye Diseases
Evidence codes: IEA electronic annotation

Associated genes (1):
- Rlbp1 (retinaldehyde binding protein 1): implicated via orthology, IEA based on RLBP1 (Hsa), Rlbp1 (Mmu), rlbp1a (Dre)
